KANSL3 (Homo sapiens): relations recorded in MSigDB transcription factor motif sets

KANSL3 has its expression controlled by E2F1; E2F4; ELK1; HAND1; LEF1; MAX; MYC; NKX2-1; NRF1; PAX2; RB1; SF1; SP1; TFDP1; TFDP2; ZIC1.